Relations of Homo sapiens FDCSP in MSigDB transcription factor motif sets, through Pathway Commons

FDCSP has its expression controlled by CBFA2T2; CBFA2T3; RUNX1; RUNX2.